Organism: Macaca mulatta
Source: Gene Ontology annotations
Aspect: biological process
Evidence codes: IBA biological aspect of ancestor; IEA electronic annotation

Genes annotated directly (4):
- PARP14 (poly(ADP-ribose) polymerase family member 14): involved in, IBA; IEA
- PTPN2 (protein tyrosine phosphatase non-receptor type 2): involved in, IEA
- ARG1 (arginase 1): involved in, IEA
- OTOP1 (otopetrin 1): involved in, IEA

GO term: negative regulation of type II interferon-mediated signaling pathway
Any process that decreases the rate, frequency or extent of an interferon-gamma-mediated signaling pathway.
Identifier: GO:0060336
Synonyms: negative regulation of immune interferon-mediated signaling pathway; negative regulation of interferon-gamma-mediated signalling pathway
Parent terms: is a negative regulation of cytokine-mediated signaling pathway; is a negative regulation of response to type II interferon; is a regulation of type II interferon-mediated signaling pathway
Regulates: negatively regulates type II interferon-mediated signaling pathway
